NFKBIA (NFKB inhibitor alpha)
Homo sapiens, RegNetwork

Targets (91):
UBE2D3, TAB1, NFKBIA, PTPN1, LCK, TNFSF11, COMMD1, ARRB1, VCP, UBE2D2, PIK3R1, CCL5, AKT1, UBE2E3, IL1B, NKIRAS2, CD58, BTRC, SUMO4, TRAF1, COPS8, S100A6, CHUK, HDAC3, TRADD,
NFKB2, NOS2, PTPN13, IKBKE, IKBKG, NCOR2, CXCL8, MMP9, RELA, CAPN2, MCM5, IFNB1, ICAM1, PON2, MAP3K2, EIF2AK4, MMP3, HNRNPA1, EIF2AK2, SLC25A4, IKBKB, HOXB7, EBI3, CD40, AKT2,
RWDD3, HSPB1, CASP8, SLC25A5, EIF2AK1, MCM7, HDAC1, POM121, CAPN1, MAP3K7, NFKB1, TP53, NKIRAS1, SRC, CSNK2A1, MED19, JAK2, TUBA1B, RPS6KA1, FAS, DYNLL1, ARRB2, SUMO1, HOXA9, NFKBIB,
EIF2AK3, MMP1, AKT3, TAB2, CDC34, TNFSF10, CUL1, FBXW11, MAP3K3, PRKCI, G3BP2, REL, TRAF2, ELP1, TBK1, SKP1
